Organism: Xenopus laevis
Source: Gene Ontology annotations
Aspect: molecular function
Evidence codes: IEA electronic annotation

Genes annotated directly (2):
- hpgd.L: enables, IEA
- hpgd.S: enables, IEA

GO term: 15-hydroxyicosatetraenoate dehydrogenase activity
Catalysis of the reaction: NAD(P)+ + (15S)-15-hydroxy-5,8,11-cis-13-trans-icosatetraenoate = NAD(P)H + H+ + 15-oxo-5,8,11-cis-13-trans-icosatetraenoate.
Identifier: GO:0047034
Parent terms: is a oxidoreductase activity, acting on the CH-OH group of donors, NAD or NADP as acceptor
